# GRHL2 (grainyhead like transcription factor 2) (part 4 of 4)

Organism: Homo sapiens
Source: UniBind robust binding sites
Method: ChIP-seq peaks with a well-placed motif match, within 1000 bases of a transcription start site; from most of the collection's experiments

Genes with a site, most supported first, continued:
AC015660.5 SPATA41 CERS3 LUC7L ENSG00000286901 NME4 MIR5587 RHOT2 STUB1 STUB1-DT FBXL16 ENSG00000279136 LMF1 SSTR5 SSTR5-AS1 TPSP2 UNKL UNKL-AS1 AL031710.2 NME3 MRPS34 EME2 IGFALS SYNGR3 AC005606.2
NHERF2 NTHL1 TSC2 MIR1225 PKD1-AS1 AC009065.5 PGP DNASE1L2 AC009065.1 ECI1 RNPS1 ENSG00000260778 ABCA17P CCNF MIR6767 ENSG00000215154 LOC652276 KCTD5 ENSG00000279901 KREMEN2 TNFRSF12A CLDN6 HCFC1R1 THOC6 TIGD7
ZNF75A AC006111.1 TRAP1 ENSG00000288935 MGRN1 DNAAF8 ANKS3 ZNF500 AC020663.2 SMIM22 PPL USP7-AS1 AC087190.2 HAPSTR1 AC007014.2 AC007220.2 RMI2 SNX29 NPIPB2 LOC124900383 NTAN1 ENSG00000260430 ENSG00000280265 AC130456.4 GPRC5B
AC005632.6 LOC124900577 OTOAP1 UBFD1 EARS2 PALB2 DCTN5 KDM8 CLN3 ENSG00000261832 TUFM AC133550.3 SLC7A5P1 ENSG00000288632 MAZ AC009133.2 ENSG00000280607 ENSG00000281348 SEZ6L2 ASPHD1 TMEM219 HIRIP3 INO80E LOC112694756 PPP4C
YPEL3 YPEL3-DT SMG1P5 AC106782.5 ZNF48 ZNF771 ZNF747 ZNF747-DT ENSG00000261459 ZNF764 FBRS PHKG2 RNF40 CFAP119 SETD1A AC135048.3 AC135050.4 ZNF843 AC026471.1 KRABD5 ENSG00000260724 HDIP1 GPT2 ENSG00000260450 SIAH1
Metazoa_SRP AC007336.1 CAPNS2 MIR3935 BBS2 AC026461.3 NLRC5 CFAP69P1 CX3CL1 CIAPIN1 COQ9 GINS3 AC009118.2 RNU6-103P GOT2 ENSG00000245768 CDH8-AS1 CES4A CBFB ELMO3 EDC4 ENSG00000263126 NRN1L PSMB10 AC126773.6
CDH3 RNA5SP429 ENSG00000260459 AC099314.1 SNTB2 TERF2 PMFBP1 LINC01572 ZFHX3 ZNRF1 LDHD AC099508.2 RPS4Y1P1 ENSG00000291051 AC092130.1 LINC01227 ATMIN ENSG00000260213 C16orf46-AS1 ENSG00000289067 MIR7854 HSD17B2 ATP2C2 ENSG00000261471 COTL1
LINC02139 GSE1 AC018695.6 COX4I1 EMC8 ENSG00000289932 ENSG00000279907 FENDRR FBXO31 ZCCHC14 KLHDC4 ENSG00000260498 AC126696.1 MIR5189 RNF166 ENSG00000224888 CBFA2T3 AC135782.3 ANKRD11-AS2 ENSG00000287351 RPL13 CDK10 LINC02166 TUBB3 AC092143.2
DEF8 DRC4 PRDM7 VPS53 ENSG00000262434 ABR MYO1C RTN4RL1 AC090617.2 CLUH AC005696.1 CCDC92B ENSG00000267129 NCBP3 ENSG00000263312 UBE2G1 SPNS2 MED11 AC091153.4 ZMYND15 CXCL16 ENSG00000280254 GLTPD2 PFN1 SPAG7
AC004771.4 WSCD1 SLC13A5 ALOX12P2 ALOX12 AC040977.1 MIR324 ENSG00000279641 ELP5 CTDNEP1 SLC2A4 TMEM95 AC026954.3 TNFSF12 TNFSF12-TNFSF13 SNORA48 MPDU1 MPDU1-AS1 TP53 RPL29P2 ENSG00000288748 ENSG00000288929 AC129492.2 RPL26 ENSG00000263809
ENSG00000288750 PIK3R5 PIK3R5-DT AC005695.3 CFAP52 STX8 ZNF18 ENSG00000289910 PIGL UBB FTLP12 LRRC75A ZNF287 ENSG00000128438 MPRIP AC104024.4 RNU6-767P AC055811.3 COPS3 RPL13P12 PEMT AC020558.1 DRC3 TOM1L2 GID4
ATPAF2 MYO15A AC087164.1 ENSG00000154874 ENSG00000291090 SLC5A10 ENSG00000227078 LOC105371574 SLC47A2 ENSG00000289453 MAP2K3 TUFMP1 LOC124900402 NLK RAB34 SNORD42B AC010761.6 NUFIP2 CORO6 SLC6A4 ENSG00000266120 BLMH AC005562.1 ENSG00000248121 ENSG00000290395
ENSG00000290928 TEFM ENSG00000264148 ENSG00000266865 LOC107984974 ENSG00000126861 RAB11FIP4 RHOT1 LNCMB1 PSMD11 MYO1D MYO1D-DT SPACA3 NLE1 UNC45B DHRS11 AATF ACACA LOC100287808 PCGF2 RPL23 SNORA21 ARL5C MED1 CDK12
GSDMA ENSG00000279199 MIR6866 RAPGEFL1 ENSG00000278918 TOP2A IGFBP4 TNS4 KRT23 KRT15 FKBP10 KLHL11 DHX58 CAVIN1 HSD17B1 EZH1 MIR2117HG MIR2117 MPP2 AC003102.1 ADAM11 EFTUD2 DNAAF19 HEXIM2-AS2 ENSG00000267446
KANSL1 KANSL1-AS1 WNT3 GOSR2 ENSG00000261886 ENSG00000262633 RPRML ENSG00000291209 TBX21 CDK5RAP3 COPZ2 MIR152 AC004477.3 ENSG00000239552 AC103702.1 HOXB3 HOXB-AS3 HOXB7 UBE2Z ENSG00000251550 RPL21P124 NGFR-AS1 SPOP KAT7 TAC4
DLX4 ENSG00000250282 AC015909.3 TMEM92-AS1 ENSG00000253102 LRRC59 AC005921.2 LUC7L3 SPAG9 MBTD1 UTP18 HLF MMD SMIM36 PCTP LOC101927557 CCDC182 MRPS23 MIR4736 ENSG00000290039 PRR11 MIR4729 DHX40 CLTC AC091271.1
VMP1 PTRH2 RNU6-450P NDUFB8P2 TUBD1 RPS6KB1 RNFT1 RNFT1-DT AC025048.1 LINC02875 BRIP1 ENSG00000239809 METTL2A TLK2 TANC2 ENSG00000264813 DCAF7 ENSG00000288894 CD79B MILR1 SMURF2 MIR6080 ARHGAP27P1-BPTFP1-KPNA2P3 ENSG00000272400 LRRC37A3
AXIN2 RNU6-928P AC005544.1 PSMD12 ENSG00000237854 LOC124904048 ENSG00000291214 AMZ2 AC005332.4 ENSG00000290793 RPL38 BTBD17 CD300A AC064805.1 RAB37 CDR2L MRPL38 FBF1 CDK3 RHBDF2 PRCD AC016168.4 LOC105371899 ENSG00000280122 AC021683.6
ENSG00000279572 ENSG00000279886 ENSG00000267676 LINC01993 ENSG00000289922 AC022966.1 LGALS3BP AC100791.1 RPTOR ENSG00000289764 AC127496.6 TMEM105 RENO1 ENSG00000279692 FSCN2 NOTUM DCXR DCXR-DT AC132872.2 AC132872.1 LINC01970 SECTM1 RAB40B ENSG00000289945 FN3KRP
ENSG00000263063 AC068014.1 ENOSF1 DLGAP1-AS6 AP002478.2 ENSG00000266149 ENSG00000288939 ANKRD12 AP005432.1 ENSG00000263627 ENSG00000267165 MPPE1 AP001269.4 ENSG00000266955 AP005264.1 ENSG00000267656 AP005131.3 ENSG00000267150 AP006261.1 GREB1L GREB1L-DT AC015878.2 SNRPD1 AC106037.3 ABHD3
RIOK3 NPC1 ENSG00000279332 OSBPL1A AC090206.1 DSC3 DSC2 DTNA ZNF397 ZNF24 RPRD1A FHOD3 AC015961.1 ENSG00000267716 IER3IP1 ENSG00000267228 MIR4527 LIPG ENSG00000267591 MYO5B RAB27B TCF4-AS1 LINC01416 AC009271.1 LOC124904382
ATP8B1-AS1 ENSG00000231544 ZNF532 AC090409.1 TNFRSF11A ZCCHC2 SERPINB5 SERPINB13 TMX3 AC090337.2 ENSG00000265946 CNDP1 ZNF407 ZNF407-AS1 PTGR3 ENSG00000264116 ENSG00000275827 ENSG00000266256 AC027575.2 ZNF236-DT ENSG00000266844 ENSG00000279433 HSBP1L1 TXNL4A CNN2
ABCA7 ARHGAP45 ATP5F1D CIRBP-AS1 NDUFS7 AC005256.1 MKNK2 AP3D1 AC092068.2 THOP1 ZNF57 ENSG00000288906 APBA3 MRPL54 PIAS4 MAP2K2 LRG1 ENSG00000267385 TIPE1 MIR7-3HG AC005523.2 NDUFA11 VMAC ENSG00000267314 CAPS
AC104532.2 PSPN MIR6791 EVI5L SNAPC2 CTXN1 ENSG00000269139 RAB11B MIR4999 RAB11B-AS1 ADAMTS10 NFILZ ZNF121 ZNF561 ZNF561-AS1 COL5A3 ICAM4-AS1 ICAM5 MIR1238 KRI1 ILF3 ILF3-DT MIR199A1 TMED1 C19orf38
CARM1 YIPF2 TIMM29 LDLR TMEM205 EPOR RGL3 PRKCSH ODAD3 ZNF653 ENSG00000267477 ACP5 AC008543.3 ZNF763 ENSG00000257355 ZNF878 ENSG00000214189 ENSG00000290812 ZNF136 ZNF709 ENSG00000269755 AC018761.3 DNASE2 AC020934.2 AC011446.3
YJU2B ENSG00000267582 ENSG00000267519 MISP3 ASF1B ADGRL1-AS1 ADGRL1 ENSG00000266913 ADGRE3 ZNF333 CLEC4OP ENSG00000288618 ENSG00000291059 CYP4F11 ENSG00000279198 EPS15L1 ENSG00000289330 NWD1 OCEL1 CCDC194 MVB12A AC010319.3 LSM4 KLHL26 CRTC1
COPE GMIP ZNF737 ZNF724 LOC105372348 AC007786.4 ENSG00000279387 AC008798.3 AC008798.2 AC008507.2 AC011518.1 LINC01782 DPY19L3 DPY19L3-DT PDCD5 NUDT19 ENSG00000267475 AC008805.2 CEP89 FAAP24 CEBPA CEBPA-DT GARRE1 ENSG00000285526 MIR6887
ENSG00000289845 ENSG00000288731 ENSG00000289246 AD000090.1 IGFLR1 ENSG00000188223 ENSG00000267113 WDR62 THAP8 CAPNS1 AC092295.1 ZNF260 ZNF850 ZNF850-DT ZFP30 ZNF607 ENSG00000267552 ZNF573 ENSG00000267422 SIPA1L3 WDR87 DPF1 ENSG00000267748 C19orf33 KCNK6
RASGRP4 ENSG00000267375 RINL SIRT2 NFKBIB GMFG SAMD4B AC011445.2 RN7SL566P SUPT5H SELENOV ENSG00000226025 ZNF546 TTC9B CCNP AKT2 PLD3 HIPK4 SERTAD3-AS1 COQ8B ITPKC MIA EGLN2 CCDC97 LOC105372401
PCAT19 DMRTC2 LYPD4 MIR6797 RABAC1 GRIK5 ZNF574 ENSG00000289115 ENSG00000268643 TMEM145 CXCL17 LYPD3 AC006213.7 ZNF235 PVR CLPTM1 ERCC2 POLR1G FOSB IRF2BP1 PPP5C SLC1A5 TMEM160 CCDC9 AC008532.1
AC011466.1 TMEM143 AC022154.1 FUT2 HSD17B14 AC026803.1 NTF4 AC008687.3 ENSG00000283663 DKKL1 RPL13A SNORD35A ENSG00000287001 MYH14 POLD1 KLK6 AC011483.1 FPR1 ZNF432 AC011468.5 ZNF528 ZNF528-AS1 ZNF888 ENSG00000269646 ZNF331
MIR371A MIR372 MIR373 LOC124904767 MIR371B ENSG00000276206 ENSG00000237017 CNOT3 TMC4 ENSG00000224579 AC010327.5 AC010327.7 PPP6R1 HSPBP1 GARIN5B U2AF2 ZNF444 ZSCAN5A-AS1 ZNF304 AC005261.2 ZNF548 ENSG00000269533 ZNF419 ENSG00000268107 ZNF549
ZNF416 ZNF530 ZNF551 ENSG00000269026 ENSG00000268750 ZNF587B ZNF606 ZNF606-AS1 ZNF544 ENSG00000283515 LINC02560 ZNF324 ENSG00000228613 MYT1L ADI1 LOC124907725 RPS7 LOC124907726 RSAD2 CMPK2 ENSG00000290050 ENSG00000236008 ASAP2 ITGB1BP1 CPSF3
IAH1 YWHAQ ENSG00000243491 TAF1B AC104794.3 KLF11 ENSG00000270488 GREB1 RNA5SP85 LPIN1 AC106875.2 TRIB2 AC009486.2 AC113608.2 MYCN MYCNOS AC010745.5 AC010745.4 CYRIA VSNL1 KCNS3 MATN3 ENSG00000235497 RPS13P4 WDCP
KIF3C DRC1 CIMIP2C CIB4 SLC35F6 MAPRE3 ABHD1 SLC5A6 ATRAID UCN IFT172 LINC01460 AC074011.1 WDR43 SNORD53B ALK ENSG00000289727 RASGRP3 CRIM1 CRIM1-DT HEATR5B GPATCH11 RMDN2 ATL2 HNRNPLL
GALM ENSG00000289003 LINC02898 KCNG3 ENSG00000289082 PREPL CAMKMT ENSG00000276229 ENSG00000277809 AC093732.2 FBXO11 AC008280.3 MTIF2 PPP4R3B-DT PPP4R3B FANCL AC007250.1 ENSG00000289529 ENSG00000233891 SANBR AHSA2P FAM161A LOC124906013 AC012368.1 ENSG00000288932
AC012370.1 LOC105374780 RN7SL635P LINC03050 ETAA1 LINC01829 ARHGAP25 NFU1 TIA1 ATP6V1B1 ZNF638 ENSG00000287250 STAMBP TET3 ENSG00000257800 TAF13P2 ENSG00000234521 POLE4 TACR1 EVA1A AC022210.2 KCMF1 TCF7L1 CAPG AC062037.3
RPSAP22 PARTICL MAT2A RNF181 ENSG00000288858 GNLY KDM3A MIR4436A ENSG00000290802 ENSG00000291142 ZNF514 ZNF2 ENSG00000289685 KCNIP3 FAHD2A ENSG00000248821 ADRA2B NEURL3 ARID5A MGAT4A LINC02611 LIPT1 ENSG00000273155 REV1 LONRF2
CREG2 IL1R1 SLC9A2 LINC01935 LINC01159 AC108058.1 UXS1 GCC2-AS1 AC108463.2 TMEM87B FBLN7 TTL LOC124907871 ENSG00000227368 IL36G PAX8 MIR4782 ACTR3-AS1 LINC01191 TMEM37 PTPN4 AC012363.2 ERCC3 AC068282.1 SAP130
VMA22 IMP4 NCKAP5 MGAT5 RAB3GAP1 LCT-AS1 ENSG00000273537 ENSG00000277444 RNU6-601P LOC105373682 AC104777.1 GPD2 AC096589.1 ACVR1C AC064843.1 MARCHF7 AC009961.1 LY75 LY75-CD302 PSMD14 PSMD14-DT DPP4 ENSG00000230918 AC008063.2 SLC38A11
AC019197.1 STK39 DHRS9 BBS5 ENSG00000251569 PPIG ENSG00000214369 RNU6-1006P GAD1 AC007405.2 TLK1 DCAF17 METTL8 SLC25A12 DLX1 MAP3K20 LOC100289479 OLA1 CIRSR SCRN3 GPR155 ENSG00000226853 CHN1 ATP5MC3 LNPK
HOXD3 ENSG00000218175 LINC01116 LINC01117 MIR6512 IFT70B PLEKHA3 ENSG00000237298 UBE2E3 ENSG00000236153 ENSG00000234663 ITGA4 ITGAV COL5A2 WDR75 ENSG00000288866 ENSG00000233996 AKAP19 HIBCH MYO1B LINC01821 HECW2-AS1 PGAP1 HSPE1 HSPE1-MOB4
C2orf69 LOC101927687 CLK1 NDUFB3 HYCC2 CASP10 TMEM237 AC007279.2 ALS2 SUMO1 FAM117B NBEAL1 ABI2 AC080075.1 ICOS LOC100419685 ENSG00000229647 MIR1302-4 LOC105373854 IDH1-AS1 RPE MTND2P23 MIR4776-1 MIR4776-2 AC093865.1
MREG TMEM169 IGFBP2 CATIP RN7SKP38 ABCB6 GLB1L SPEGNB STK11IP SLC4A3 TMEM256P2 ENSG00000233868 ENSG00000226666 RNF228 SGPP2 ACSL3 CUL3 MIR5702 COL4A4 COL4A3 DAW1 ENSG00000183514 ENSG00000235993 ITM2C ENSG00000235013
LINC00471 USP40 UGT1A6 AC114812.2 ENSG00000279218 AC097713.1 GBX2 LRRFIP1 LOC124900521 UBE2F-SCLY AC012485.2 DUSP28 CAPN10 CAPN10-DT TANAR LOC105373973 BOK LOC105373974 ATG4B THAP4 GAL3ST2 RAD21L1 SDCBP2 SDCBP2-AS1 NSFL1C
SIRPB1 ENSG00000260861 SNRPB ZNF343 ENSG00000256566 IDH3B ENSG00000228293 PCED1A VPS16 DNAAF9 RPL7AP12 LINC00654 LINC01751 ENSG00000224711 PAK5 ENSG00000237005 LOC128706665 AL050403.2 AL158042.1 ESF1 NDUFAF5 AL121582.1 AL049794.2 OTOR DSTN
SNX5 MGME1 PET117 SLC24A3-AS1 CFAP61 CRNKL1 RALGAPA2 KIZ ENSG00000226875 ENSG00000204662 CST3 AL035252.3 ENSG00000282995 FRG1BP BCL2L1 TTLL9 ASXL1 LOC101929698 NOL4L EFCAB8 BPIFB2 CBFA2T2 ZNF341 ENSG00000231034 NCOA6
PROCR SACK1C ROMO1 NFS1 SCAND1 AAR2 SAMHD1 AL109614.1 TTI1 RPRD1B ADIG ENSG00000289012 DHX35 ENSG00000261431 AL023803.3 MIR6871 L3MBTL1 OSER1 OSER1-DT R3HDML PABPC1L STK4 STK4-DT SDC4 DBNDD2
RNU6ATAC38P CTSA AL162458.1 CD40 ENSG00000215452 TP53RK ENSG00000271784 EYA2-AS1 RPL35AP RNU6-497P NCOA3 AL354813.1 ENSG00000215448 CSE1L CSE1L-DT STAU1 DDX27 KCNB1 SPATA2 PEDS1-UBE2V1 PEDS1 LINC01273 RN7SL672P PARD6B DPM1
MOCS3 ZFP64 ENSG00000236352 CASS4 AL157414.2 ENSG00000218018 CIMIP1 AL132655.2 MIR296 ENSG00000130703 SLCO4A1 NTSR1 COL9A3 BIRC7 HELZ2 SLC2A4RG ENSG00000279610 TPD52L2 ENSG00000290226 ENSG00000279579 ENSG00000275945 ENSG00000226818 ENSG00000271486 ENSG00000279534 MIR155HG
MRPL39 AP001442.1 APP LTN1 KRTAP27-1 SOD1 ENSG00000234509 AP000254.2 MIS18A ENSG00000229007 TMEM50B DNAJC28 SLC5A3 MRPS6 ENSG00000272657 KCNE1 LINC01436 CBR1 ENSG00000289001 RIPPLY3 DSCR9 AP001432.1 DYRK1A AP001437.1 AP001437.2
ERG ENSG00000205622 ENSG00000289445 ENSG00000288266 ENSG00000235888 DSCAM-AS1 PRDM15 ZBTB21 ZNF295-AS1 ABCG1 TFF3 RSPH1 RSPH1-DT SLC37A1 NDUFV3 ENSG00000237864 LINC01679 AP001053.1 TMEM97P1 AATBC DNMT3L AIRE PFKL ENSG00000289857 ENSG00000182912
UBE2G2 ENSG00000236519 SUMO3 COL18A1-AS2 SLC19A1 AJ011931.2 AP001469.3 FRG1FP CU104787.1 PARP4P3 AC016027.3 USP18 ENSG00000270393 SLC25A1 UFD1-AS1 C22orf39 SEPTIN5 GNB1L RTL10 ENSG00000289960 ENSG00000284060 SDF2L1 LOC107985532 MIR301B MIR130B
PPIL2 ENSG00000289564 MAPK1 ENSG00000224086 IGLVIV-65 IGLV7-46 IGLVI-42 IGLV3-6 IGLL5 LOC124905170 ZNF70 GGT5 ADORA2A AP000355.1 CRYBB3 TFIP11 TFIP11-DT TPST2 MIAT ENSG00000226912 Z99774.1 ENSG00000275942 ENSG00000277941 LOC105372980 CCDC117
ENSG00000235786 ENSG00000279699 CASTOR1 RNF215 SELENOM AL096701.4 ENSG00000230866 SLC5A1 RFPL2 LOC339666 IGLCOR22-2 Z95114.4 Z80897.1 C1QTNF6 CYTH4 CARD10 AL022315.1 LGALS1 GCAT EIF3L MICALL1 TMEM184B AL021707.1 SNORD43 MIEF1
SACK1F EP300 MIR1281 CCDC134 SMIM45 TCF20 ENSG00000226989 ARFGAP3 Z85994.1 PHF21B NUP50 NUP50-DT MIR1249 AL008718.2 ENSG00000235347 LOC107985535 ENSG00000241990 LINC02925 NHIP Z97192.1 ALG12 CRELD2 SELENOO TRABD-AS1 ENSG00000273272
ENSG00000289947 ENSG00000251322 LINC01266 LOC124906209 EDEM1 AC026202.2 AC026202.3 OXTR THUMPD3 AC026191.1 BRPF1 CIDEC PRRT3 BRK1 SLC6A11 ENSG00000288969 TAMM41 SYN2 NUP210 AC087591.1 BTD AC090946.1 LINC00690 AC010139.1 SATB1
ENSG00000287069 RAB5A EFHB SAP18P3 ZNF385D-AS1 ZNF385D RARB ENSG00000271943 EOMES AZI2 ZCWPW2 ENSG00000283563 TGFBR2 DYNC1LI1 CRTAP STAC SLC22A14 ACVR2B ACVR2B-AS1 SCN5A AC092053.2 ENTPD3 CTNNB1 CCK AC018358.1
SS18L2 ABHD5 ENSG00000252410 LZTFL1 ENSG00000238013 ENSG00000280173 PTPN23 PTPN23-DT ELP6 CSPG5 VPS26BP1 ENSG00000231884 RNU7-128P CDC25A SLC26A6 PRKAR2A PRKAR2A-AS1 MIR191 QRICH1 ENSG00000290315 GPX1 APEH RNF123 MST1 GNAT1
SEMA3B RASSF1 RASSF1-AS1 NPRL2 CYB561D2 ENSG00000272104 CISH MAPKAPK3 DCAF1 ACY1 DUSP7 ENSG00000242849 ENSG00000173366 WDR82 BAP1 TNNC1 PRKCD SELENOK ENSG00000289063 WNT5A ARHGEF3-AS1 AC137936.1 DNASE1L3 AC119424.1 SCAANT1
PRICKLE2-AS3 MAGI1 KBTBD8 AC020655.1 UBA3 CCDC137P1 LOC124909396 GXYLT2 DUX4L26 RPL23AP49 ROBO2 C3orf38 CRYBG3 ENSG00000282527 CPOX ENSG00000184220 MIR3921 TOMM70 TFG ZBTB11 ZBTB11-AS1 RPL24 ENSG00000244119 NXPE3 ALCAM
ENSG00000244652 AC079382.2 LINC01990 BBX CIP2A DZIP3 ENSG00000240766 ABHD10 TMPRSS7 C3orf52 GCSAM TBILA SLC35A5 ATG3 SPICE1 ENSG00000285943 USF3 LINC03051 RPL10P7 GPR156 AC126182.3 HGD ILDR1 CSTA ENSG00000242531
HSPBAP1 PDIA5 HACD2 ENSG00000239523 UMPS ENSG00000288713 FAM86JP LINC02614 AC092903.2 ALDH1L1 ALDH1L1-AS2 RCC2P4 AC112482.2 MCM2 ABTB1 EEFSEC RUVBL1 RPN1 CFAP92 ENSG00000290001 AC108673.2 HMCES AC137695.3 CARMIL2P1 ENSG00000228252
NUDT16 NUDT16-DT MIR5704 UBA5 ACAD11 BFSP2 BFSP2-AS1 CDV3 SLCO2A1 ENSG00000243832 ANAPC13 CEP63 SLC35G2 IL20RB LINC01210 KRT8P36 COPB2 COPB2-DT CLSTN2 AC117383.1 GRK7 ENSG00000228398 TFDP2 TRPC1 AC072028.1
U2SURP U2SURP-AS1 ENSG00000244358 PLSCR5 TM4SF1 PFN2 MED12L IGSF10 AADACP1 MME ENSG00000242017 KCNAB1 LINC02029 SLC66A1LP RSRC1 MLF1 MLF1-DT GPR79P RNU2-31P IFT80 SMC4 KPNA4 KRT8P12 NMD3 PDCD10
SERPINI1 ACTRT3 AC078802.1 LRRC34 LRRIQ4 ENSG00000244193 PRKCI AC061708.1 TNIK ENSG00000279673 ENSG00000287899 FNDC3B LINC02068 NLGN1 AC104640.1 TBL1XR1 ENSG00000240429 ACTL6A USP13 AC092939.1 AC068308.1 ENSG00000238837 KLHL24 AC131235.3 PSMD2
SNORD66 FAM131A EHHADH MIR5588 ENSG00000226859 MIR28 ATP13A5 ENSG00000289385 ENSG00000214145 ENSG00000232873 ENSG00000288979 LINC01972 LINC01968 PPP1R2 AC069213.1 MIR6829 SLC51A NAA50P2 ENSG00000286870 SLC49A3 MAEA AC147067.1 TACC3 TMEM129 FGFR3
SCARNA22 SH3BP2 ENSG00000249673 DOK7 LRPAP1 STX18 STX18-AS1 LINC01587 BLOC1S4 TADA2B CFAP184 TRMT44 GPR78 USP17L24 SLC2A9-AS1 NKX3-2 BOD1L1 MIR5091 CC2D2A PROM1 LINC02493 LCORL ENSG00000248238 ENSG00000248515 PPARGC1A
SOD3 CCDC149 SEPSECS ENSG00000281501 SMIM20 STIM2-AS1 ENSG00000286596 AC093606.1 RNU6-573P PGCKA1 LIAS RPL9 SMIM14 SMIM14-DT APBB2 DCAF4L1 ATP8A1 ENSG00000260519 ENSG00000277096 ENSG00000250863 LINC02475 OCIAD1 ENSG00000250016 SPATA18 LNX1-AS2
CHIC2 ENSG00000287534 SRD5A3 ENSG00000288695 TMEM165 SRD5A3-AS1 CEP135 EXOC1-AS1 REST LINC02380 ADGRL3 ENSG00000285711 UBA6 UBA6-DT LOC100419046 TMPRSS11D TMPRSS11A ENAM RUFY3 AC009570.1 NPFFR2 ADAMTS3 CXCL9 ART3 SOWAHB
AC092674.1 ANXA3 ENSG00000234568 LOC124900890 ENSG00000250325 TMEM150C AC073840.1 PTPN13 AFF1 NUDT9 PPM1K-DT MMRN1 AC097520.2 GRID2 ENSG00000248511 PDLIM5 ENSG00000251437 C4orf54 DYNLL1P6 ENSG00000248740 LOC101929577 RNU6-551P RNU6-733P LEF1 CASP6
RNU6-205P LOC100422627 AC106892.1 SNHG8 SNORA24 PRSS12 SEC24D EXOSC9 TRPC3 TRPC3-AS1 AC053545.1 FGF2 AC093821.1 INTU ENSG00000251345 SLC7A11-AS1 SLC7A11 NOCT CLGN NOAZFP INPP4B GAB1 RN7SKP235 OTUD4 SMAD1
LSM6 RPS3A ENSG00000251455 ENSG00000287642 AC093599.1 MND1 AC106865.2 SFRP2 LRAT ENSG00000250910 GUCY1B1 GLRB FSTL5 KLHL2 ENSG00000251171 HPF1 ENSG00000248637 SPCS3 SPCS3-AS1 ENSG00000289149 AGA AGA-DT LINC01098 AC108169.1 AC074194.1
AC084871.1 LRP2BP SORBS2 ENSG00000250658 LOC107986337 PLEKHG4B ENSG00000248925 PDCD6 PDCD6-AHRR ENSG00000289075 SEMA5A LINC02221 ENSG00000271980 LINC02212 ANKRD33B OTULINL ENSG00000250247 MARK2P5 AC022113.1 BASP1 BASP1-AS1 ENSG00000249490 LINC02241 GUSBP1 ENSG00000248156
AC008825.1 ENSG00000259786 C5orf22 DROSHA MIR4279 MTMR12 AC034223.1 TARS1 ENSG00000249572 SPEF2 SLC1A3 WDR70 ENSG00000248587 EGFLAM-AS4 EGFLAM-AS1 ENSG00000250629 RICTOR ENSG00000289196 AC008964.1 RIMOC1 FBXO4 GHR AC008945.2 ENSG00000251131 ENSG00000188850
EMB PARP8 ISL1-DT ESM1 GPX8 CDC20B MIR5687 ANKRD55-AS1 SETD9 AC008937.1 GPBP1 ENSG00000289152 ACTBL2 ENSG00000250961 ENSG00000251682 SREK1IP1 CWC27 ENSG00000248884 AC010273.2 CCNB1 AK6 RAD17 TAF9 LINC02122 HEXB
ENC1 F2RL1 ENSG00000289924 SCAMP1 SCAMP1-AS1 MSH3 DHFR SSBP2 AC026726.1 ATG10 AC008539.1 AC109492.1 RN7SKP34 ENSG00000250156 MEF2C-AS2 MEF2C LUCAT1 ENSG00000278905 SLF1 KIAA0825 AC025766.1 ELL2 AC104123.1 AC099509.2 ENSG00000227836
LIX1 RGMB ENSG00000250391 LINC00492 LOC105379104 LOC105379109 FER PJA2 MAN2A1 STARD4 STARD4-AS1 RN7SKP57 EPB41L4A-AS3 LINC02200 TMED7 TMED7-TICAM2 ATG12 AP3S1 ZNF474 ENSG00000247311 PRDM6 PRDM6-AS1 CEP120 ZNF608 LMNB1-DT
PRRC1 SLC12A2 SLC12A2-DT FBN2 ENSG00000251680 HINT1 SLC22A4 LINC02863 HSPA4 ENSG00000279691 AC113410.4 C5orf15 VDAC1 AC008608.2 SKP1 SMAD5 ENSG00000274934 ENSG00000275646 ENSG00000277524 TRPC7 HNRNPA0 HSPA9 CTNNA1 CTNNA1-AS1 ENSG00000280987
SNHG4 MATR3 CXXC5 CXXC5-AS1 PSD2-AS1 LOC124900193 ANKHD1-EIF4EBP3 SRA1 MIR6831 ENSG00000283155 CD14 TMCO6 IK NDUFA2 MIR3655 ENSG00000288892 PCDHB1-AS1 AC244517.9 PCDHB8 ENSG00000279472 PCDHB13 PCDHGA2 PCDHGC3 NDFIP1 ENSG00000285366
NR3C1 C5orf46 SPINK6 SPINK7 RNU6-588P CSF1R ENSG00000253852 AC011337.1 ENSG00000253921 AC091962.1 GALNT10 SAP30L SAP30L-AS1 LOC100128833 MIR378H CNOT8 ADAM19 SOX30 C5orf52 THG1L ENSG00000249738 LINC01847 NUDCD2 LOC124901131 MIR378E
FGF18 SH3PXD2B LINC01944 DUSP1 LOC105377730 ERGIC1 ENSG00000254328 CREBRF BNIP1 ENSG00000253172 AC008663.1 FAF2 RPS20P17 FAM193B ENSG00000272459 TMED9 B4GALT7 HNRNPAB RN7SL646P COL23A1 ZNF354A HMGB3P22 SQSTM1 MRNIP MRNIP-DT
LOC102725231 FLT4 BTNL8 BTNL9 ENSG00000250222 ENSG00000233937 AL033381.3 ENSG00000289842 FOXF2 MIR6720 FOXC1 AL031768.2 SERPINB1 ENSG00000230438 SERPINB6 LINC01011 ENSG00000271361 ENSG00000288612 RNA5SP201 TUBB2A TUBB2BP1 TUBB2B ENSG00000288840 AL445309.1 ENSG00000270504
PSMC1P11 FARS2-AS1 RREB1 SNRNP48 GCNT2P1 NEDD9 ADTRP AL157373.2 GFOD1 SIRT5 AL353152.1 ENSG00000218976 ID4 ENSG00000227803 AL031767.1 AL512380.2 LOC105374971 DCDC2 ENSG00000219681 CARMIL1 H2AC4 H3C9P ENSG00000271071 H4C13 ZNF165
ZSCAN16 ENSG00000287279 ENSG00000225173 LINC01623 HLA-F-AS1 ENSG00000227758 ENSG00000273340 TRIM39 HCG18 ENSG00000270604 PRR3 GNL1 ABCF1 ENSG00000290047 DHX16 TCF19 CCHCR1 MICB PRRC2A ENSG00000289375 DDAH2 MSH5 CLIC1 MSH5-SAPCD1 HSPA1B
ENSG00000289829 SNORD48 SNHG32 SNORD52 WHR1 DXO PRRT1 PPT2 MIR219A1 RING1 ENSG00000288751 HCG25 ENSG00000289975 TAPBP CUTA ILRUN ILRUN-AS1 SNRPC TAF11 ENSG00000286550 RN7SL502P PI16 PIM1 RNF8 ENSG00000204110
BTBD9-AS1 BTBD9 ANKRD18EP SAYSD1 ENSG00000281969 TUBBP9 LOC105379699 LRFN2 ENSG00000289216 PTCRA SRF CUL9 GTPBP2 LOC105375070 SCIRT TMEM63B MRPL14 SLC29A1 SLC35B2 ENSG00000237530 ENSG00000286417 CLIC5 ENPP4 AL035701.1 TINAG
ZNF451 BAG2 ENSG00000226803 PTP4A1 AL135905.1 LOC128125822 AL606923.2 SMAP1 LOC100422453 ENSG00000289286 CD109 UBE3D ENSG00000218561 ORC3 RARS2 LOC644269 ENSG00000226455 MAP3K7 AL138731.1 ASCC3 ENSG00000260000 RNU6-1106P POPDC3 PRDM1 MTRES1
SEC63 AFG1L SESN1 CDK19 TUBE1 FAM229B LINC02541 NT5DC1 LOC124901385 KRT18P22 RSPH4A ENSG00000282218 GOPC GJA1 HSF2 HINT3 PTPRK AKAP7 RPL15P9 VNN2 RPS12 SLC18B1 SNORA33 SLC2A12 SGK1
AL355881.1 ENSG00000213118 MTFR2 MAP3K5 AL135902.2 ENSG00000230533 RPSAP42 EPM2A AL023806.1 LRP11-AS1 LRP11 RAET1E-AS1 RAET1E ULBP3 CCDC170 SYNE1-AS1 VIP RGS17 TMEM242 ENSG00000271040 ZDHHC14 SYNJ2 TMEM181 DYNLT1 ENSG00000287656
RNASET2 ENSG00000249141 ENSG00000146521 LOC441179 AL009178.3 LOC107986550 ENSG00000226445 THBS2 BX322234.2 AL354892.1 AL354892.2 LINC00574 ENSG00000288959 FAM120B LINC03014 LINC03015 AC147651.3 AC073957.2 GPER1 ZFAND2A ZFAND2A-DT MICALL2 MAFK BRAT1 GNA12
OR10AH1P INTS15 ZNF316 RPA3 UMAD1 ENSG00000283549 CCNB2P1 AC004160.1 SCIN LOC107986768 ARL4A ENSG00000271253 HDAC9 POLR1F MACC1 GIRGL DNAH11 RAPGEF5 IL6 IL6-AS1 NUP42 PALS2 NFE2L3 CBX3 ENSG00000253552
HOXA6 HOXA10 ENSG00000224322 AC005013.1 AC004593.2 PRR15 ENSG00000223813 FKBP14 LOC105375216 ENSG00000250424 RN7SL505P BMPER DPY19L2P1 TRGV11 TRGV9 RALA AC004837.4 SUGCT-AS1 C7orf25 URGCP URGCP-MRPS24 MIR6838 DDX56 PPIA SNHG15
FASTKD4 ENSG00000224547 LOC730338 ENSG00000242552 C7orf57 ENSG00000285536 GRB10 POM121L12 LINC01446 SEC61G SEC61G-DT ENSG00000280890 LANCL2 CCT6A PSPH LINC02848 AC092634.4 ZNF680 ZNF107 GTF2IP9 LOC100996437 ENSG00000289015 FZD9 BAZ1B MLXIPL
ABHD11 METTL27 LAT2 RFC2 STYXL1 MDH2 YWHAG DTX2P1-UPK3BP1-PMS2P11 CCDC146 ENSG00000214439 ENSG00000291121 GSAP GNAI1 CD36 DBF4 SLC25A40 ADAM22 AC003991.1 STEAP2-AS1 AC079760.1 PEX1 RBM48 CDK6-AS1 TFPI2 ENSG00000234695
GNGT1 ENSG00000231170 RNU6-532P CCZ1P1 ENSG00000284707 ARPC1A ENSG00000284292 LOC105375421 PDAP1 BUD31 ATP5MF ATP5MF-PTCD1 ZNF394 MIR25 MIR93 TRAPPC14 MIR4658 STAG3L5P ENSG00000290682 GIGYF1 SLC12A9 SLC12A9-AS1 SRRT AP1S1 PLOD3
ZNHIT1 FIS1 ENSG00000232445 CUX1 SH2B2 ALKBH4 LRWD1 MIR5090 POLR2J3-UPK3BL2 POLR2J3 NAPEPLD DPY19L2P2 DNAJC2 PSMC2 ENSG00000228393 RPL36P12 AC005050.3 CTB-30L5.1 PIK3CG ENSG00000243193 CBLL1 CBLL1-AS1 ENSG00000230192 TFEC ENSG00000279086
ENSG00000243243 CAV1 MET WNT2 CTTNBP2 TSPAN12 RNA5SP241 FAM3C NDUFA5 ASB15 POT1 ENSG00000289434 HILPDA HILPDA-AS1 ENSG00000273184 GARIN1A CALU FLNC AHCYL2 MIR182 UBE2H ENSG00000244036 CPA4 ENSG00000274500 ENSG00000278055
LOC101928782 MIR3654 EXOC4 FAM180A SLC37A3 MKRN1 DENND2A ENSG00000285904 NDUFB2 NDUFB2-AS1 NDUFB10P2 TAS2R38 EPHB6 ENSG00000290816 ENSG00000270200 AC005229.4 AC073314.1 ZNF746 KRABD3 ACTR3C LRRC61 ENSG00000188707 KCNH2 NOS3 CDK5
MIR671 ENSG00000214106 UBE3C DNAJB6 AC019257.9 AGPAT5 ENSG00000249898 OR7E154P FAM90A10 LINC02950 PPP1R3B ENSG00000248538 TDH AF131216.5 ENSG00000290828 ENSG00000254817 LONRF1 TRMT9B MSR1 FGF20 ENSG00000278886 LOC124900256 SH2D4A CSGALNACT1-AS1 NUDT18
ENSG00000254002 NEFM AF106564.1 LEPROTL1 POFUT3 AC124067.2 AC124067.4 ASH2L AC087623.3 LINC03042 PLEKHA2 ADAM9 TM2D2 ENSG00000289853 GOLGA7 GINS4 SLC20A2 SMIM19 FNTA ENSG00000254065 ENSG00000287959 PRKDC ALKAL1 AC022034.4 ATP6V1H
RNU6ATAC32P XKR4-AS1 AC018607.1 RN7SL798P LINC01602 ARMC1 MYBL1 SNORD87 TRAM1 LACTB2-AS1 RPS20P20 ENSG00000253784 CRISPLD1 ZFHX4-AS1 RNU6-1220P TPD52 SLC10A5 CA1 CA2 ENSG00000253549 LOC105375623 LOC100419762 ENSG00000248231 NBN CALB1
LOC124906712 OTUD6B OTUD6B-AS1 SLC26A7 RAD54B VIRMA VIRMA-DT ESRP1 DPY19L4 MTERF3 TSPYL5 ENSG00000236583 AC018442.2 POLR2K SPAG1 AP003472.2 AP001208.1 ENSG00000250684 ATP6V1C1 AP003550.1 ZFPM2 ANGPT1 EMC2 PKHD1L1 ENSG00000241385
AC055788.1 TRPS1 RNA5SP276 AARD AC084114.1 MED30 HAS2-AS1 ENSG00000253819 ENSG00000272384 NDUFB9 TATDN1 LINC00964 LOC105375743 ZNF572 ENSG00000278324 AC100822.1 EFR3A NDRG1 LOC101927822 AC083843.2 KHDRBS3 AC040914.1 ZYXP1 C8orf90 LY6K
LY6S-AS1 EEF1D ZNF623 ENSG00000254973 OPLAH WDR97 ENSG00000271698 SLC39A4 ZNF34 LOC124902108 RFX3 ENSG00000232104 ENSG00000288963 SLC1A1 SPATA6L CDC37L1 CDC37L1-DT MIR101-2 AL158147.1 NFIB-AS1 NFIB CDCA4P1 ZDHHC21 TTC39B RNU6-319P
BNC2 CNTLN PSMC3P1 PLIN2 ENSG00000276667 DMRTA1 TUSC1 MOB3B ENSG00000285103 ENSG00000287551 ENSG00000239792 ACO1 B4GALT1 B4GALT1-AS1 CHMP5 BAG1 ANKRD18B UBE2R2 UBE2R2-AS1 RN7SKP114 DNAI1 FAM219A ARID3C DNAJB5 DNAJB5-DT
VCP ATOSB LOC101926948 CCDC107 RMRP AL133410.2 TMEM8B HINT2 ENSG00000276730 RNU4-53P RNF38 GRHPR EXOSC3 CYP4F33P FXN ENSG00000285130 ENSG00000289159 LOC101927234 NPAP1P6 TLE1 AL353774.1 IDNK HNRNPK RMI1 GOLM1
ISCA1 CKS2 MIR3153 ENSG00000285907 LINC03062 AL162585.1 SNORA84 CENPP AL583839.1 FAM120A FAM120AOS PTPDC1 MIRLET7A1HG AL807757.2 ENSG00000229345 AL133477.3 ANP32B CORO2A ERP44 INVS NIPSNAP3A ABCA1 AL359182.1 LOC100288416 CTNNAL1
RNU6-1039P RNA5SP294 ZNF483 PTGR1 DNAJC25 DNAJC25-GNG10 LRRC37A5P HSDL2 ENSG00000227482 AKNA CDK5RAP2 MEGF9 FBXW2 B3GALT9 RAB14 TTLL11 MIR4478 LHX6 RBM18 MRRF PTGS1 RC3H2 LHX2-AS1 NEK6 ENSG00000236643
WDR38 ARPC5L ENSG00000289285 SCAI ENSG00000232630 ENSG00000287782 ENSG00000227068 LMX1B LMX1B-DT CFAP157 PTRH1 MIR4672 DPM2 AL360268.1 PTGES2 PTGES2-DT BBLN CIZ1 URM1 GLE1 AL356481.3 ENSG00000234705 ZDHHC12 ENSG00000223478 TBC1D13
ENDOG AL161785.2 ENSG00000179082 C9orf78 USP20 ENSG00000224988 FUBP3 ENSG00000236658 ENSG00000288841 SURF4 REXO4 LOC100130548 BRD3 LINC02247 OLFM1 LINC02907 ENSG00000238058 NACC2 EGFL7 ENSG00000274356 PHPT1 ENSG00000288873 ENSG00000148362 NPDC1 TPRN
RNF208 TOR4A ENTPD8 PNPLA7 MRPL41 ENSG00000159247 ENSG00000290588 MXRA5 ENSG00000228543 ENSG00000282306 ENSG00000282501 ENSG00000282840 RAB9A ASB9 CA5BP1 SYAP1 ACOT9 GK FTHL17 DMD AL121578.3 ENSG00000289570 ENSG00000288856 MED14 ENSG00000234636
ENSG00000189145 ENSG00000236751 ZNF674-AS1 ZNF674 USP11 ZNF41 ENSG00000196741 ENSG00000283743 CXXC1P1 ZNF81 SUV39H1 PRAF2 WDR45 ENSG00000288053 ENSG00000279422 PRICKLE3 SYP AL158055.1 AC233976.1 FAM156A VCF2 MAGEH1 RRAGB FAAH2 ARHGEF9
LOC128031833 ASB12 MTMR8 LAS1L HEPH OPHN1 AL158141.1 DLG3-AS1 ENSG00000237265 CXorf49C LOC100129291 ENSG00000196933 MAGT1 KLHL4 RN7SKP194 DIAPH2-AS1 ENSG00000281566 SYTL4 NOX1 GPRASP2 ARMCX5-GPRASP2 BEX4 BEX3 FAM199X TBC1D8B
RBM41 DNAAF6 NUP62CL TSC22D3 NCBP2L MID2 PSMD10 ATG4A MIR3978 LHFPL1 HTR2C ENSG00000238223 DANT2 KLHL13 LINC01285 UPF3B KRT18P44 ZNF280C ENSG00000274775 ENSG00000290740 ENOX2 RAP2C RAP2C-AS1 MBNL3 RTL8C
ENSG00000237833 ARHGEF6 ZIC3 LDOC1 SPANXA2-OT1 ENSG00000224963 IDH3G SSR4 G6PD VBP1 VAMP7 LINC00278 ENSG00000233070 ZNF736P6Y ENSG00000114374 ENSG00000286009 DDX3Y STSP1 KDM5D KDM5D-DT RCC2P2
